Organism: Homo sapiens
Source: GTRD 20.06 (part 8 of 8)
Method: at least one ChIP-seq meta-cluster of the factor in the promoter, -1000 to +100 bp from the transcription start site

Bound genes, continued:
TRIM69, RAB3IL1, DIO1, CPSF4L, C8orf44, MFAP1, CASP7, CSNK1A1, ZDHHC6, WRAP53, CRYBB1, IFITM1, COPS8-DT, PARL, UQCC6, ENSG00000254601, ENSG00000267751, ATP6V0D2, LYVE1, SLC75A1, TRMT1L, AP003068.1, ZMYND8, SERPINA13P, PPP1R13L,
PARAIL, PCDHB7, ENSG00000267750, SLC30A9, AC048383.1, CCDC183-AS1, HNRNPM, C4orf46, LINC01929, SPATC1L, LRRC51, TBX5, AC008572.1, NEO1, AC084871.1, EI24P6, MSANTD3, NDUFAF1, XRCC5, ENSG00000248884, LINC00989, FBXO30, ZNF799, RGS6, RHBDD1,
CLEC9A, CERS2, CTCFL, SPAG16, CAMP, ENSG00000267385, RPS6P17, AL589843.1, RAB30-DT, LINC01322, BACC1, TUBAL3, HCG9, ENSG00000270435, PPP3CC, SEPTIN2, EPB41L2, LINC02762, AL590714.1, LOC105371824, ENSG00000229172, ZNF443, ZNF575, EOMES, ENSG00000255144,
SYT12, SOX2-OT, SLC27A3, DLX6, LOC101928565, ADAMTS17, POLR3C, ENSG00000272298, PRSS21, ARSB, GCNT3, KRT18P34, AL365273.1, RRP1B, TTC12, SKIC3, BAZ2B, ENSG00000268723, TENT2, PGP, STAMBP, NFXL1, ARC, PLCD1, ENSG00000234928,
CSTF3-DT, LINC02482, TRIM59-IFT80, ZNF24, TBXA2R, C17orf114, MIR3124, EIF1AX, CSNK2A2, SBK2, ENSG00000279579, ITSN2, RPL23AP77, RC3H2, ROR1-AS1, AGAP2, RN7SL441P, DAO, PLA2G15, NKRF, PHAX, SEC61G-DT, PRKAR1A, ENSG00000224620, LINC01531,
LOC105373974, LEPR, MYEOV, CDC26, DNAJC7, H4C8, ZNF599, ZFP41, AL121761.1, SYCE3, LUC7L3, PLA2G4D, AC068993.2, HECTD1, CCL27, FMO4, ENSG00000231207, STING1, WDR81, AC027601.3, MAPK6-DT, LURAP1L-AS1, AC022400.4, TRIM26, AP4S1,
ENSG00000235058, PTH1R, CES4A, PEX5, CYBRD1, MNX1, ATP1B3, LINC01089, SH3GLB1, AC091564.2, UBA3, AQP6, RNF103-CHMP3, RN7SKP57, NUDT22, CAMTA1, ANKRD13C-DT, UGCG, ENSG00000228624, CMAS, CD59, ID1, HES7, NFE2L1-DT, OPRK1,
COX6B1P6, MAP4K5, LINC00922, RBM22, TMA7B, LINC02525, AC012508.2, ENSG00000258446, SYNE3-AS1, RCOR1, AC016556.1, ENSG00000261268, FRMD4A, UBQLN1, ZBED3, ENSG00000267036, GCGR, COA4, TNXB, BCRP2, ADM5, BUD23, SFPQ, CACTIN-AS1, F11R,
KMT2E, CFAP92, ZNF83, POTEF, PASK, CTR9, AC231533.1, CHRM3-AS1, ANKRD33B, ENSG00000261800, LOC105369908, GNAS-AS1, SLC19A3, ST13, RNU6-92P, RPL23AP21, CBY1, ENSG00000260395, AL512288.1, LZIC, ENSG00000226386, EQTN, ENSG00000223897, PPP2R5B, AC113391.2,
KNL1, SPRYD7, ENSG00000252192, CDK2AP2, ENSG00000277460, LINC00943, PLEKHO1, H4C4, LINC01270, SLC22A25, PLEKHH3, TSC22D4, MIR301B, ABRACL, ORMDL3, ENSG00000245750, SNORA78, IGHV1-24, CITED2, HNF4A, AC011611.2, TOP6BL, PTOV1, BCKDHA, ZNF584,
AC105390.1, RPLP0P2, FOXN3, ATP6V0D1, SPPL2A, THNSL1, NSUN6, HM13-IT1, PAX2, LYSET, CHMP4C, CDADC1, RAP1GAP, CSNK1G3, MCMBP, SIPA1, RNF7, APEH, CPEB2, MT-TM, PRMT3, SLC44A2, RPRM, H3-3B, CDKN2D,
SELENOS, ZNF687, THNSL2, C14orf93, IFNB1, ZCCHC4, ENSG00000249216, ENSG00000272721, H2BC2P, ZC3H3, ENSG00000258507, CBLN2, DECR1, ENSG00000271380, TRAJ22, CYSTM1, RRP12, FAM222B, OR7E47P, ZC3H14, TTK, DUSP22, RRP8, RAB11FIP5, PMPCB,
HMBOX1, EMC8, PTRH2, ARL15, GINS4, NAA25, NIFK-AS1, FKBP7, ITGB1, BTBD18, TUBA8, ABCA5, ATP5F1C, PPP1R3F, IRAK2, DCAF6, ENSG00000261672, SH3GLB2, KCNC1, ADAMTS1, INPP5A, SIPA1L1, LOC646548, METTL9, CXXC5-AS1,
LINC00523, HILPDA-AS1, ENSG00000271576, PTGDR2, ENSG00000225938, UBQLN1-AS1, ZNF57, ALDH18A1, ENSG00000227141, AP4B1, CATSPERE, ENSG00000264668, ENSG00000277502, PLEKHF1, RNU6-1276P, CENATAC, VRTN, C6orf136, AOAH, CFAP65-AS1, ZNF593, ENSG00000279691, ACP7, AL355303.1, AC051619.6,
FBLL1, NBEAL2, PRDM2, FLNC-AS1, AC005323.2, RABEP2, ENSG00000254244, ALG5, LOC101928881, AL390066.1, SNHG20, TEF, LOC101928087, AC004069.1, MT-RNR2, XRRA1, ATP2A2, UBAP2L, AP006547.1, LHX1-DT, SRP72, NRG2, ASF1B, TMEM203, MIR8059,
ZNF326, THAP9-AS1, APH1B, ENSG00000235159, DGAT1, ENSG00000257818, CLASP1, CCDC28B, R3HDML-AS1, MACIR, UXT, LDHBP1, RNF215, ARFGAP3, TACR2, PSMA6, AC079305.3, MICALL1, ENSG00000178882, ENSG00000258674, SNORD58B, ZNF430, AC055716.3, PI4K2B, TLCD1,
PLEKHJ1, MARS1, RPL9P24, ENSG00000122043, ENSG00000180385, STX18, ENSG00000255819, ZNF222, MIR101-2, PLD3, FGD2, LINC02848, MARK4, DYNC2LI1, ITPKB, PAN2, ENSG00000243680, SNRPD1, VPS29, KCNK17, SRP14, ALAS1, UNC79, ENSG00000261242, SOX21,
ENSG00000272692, XPNPEP1, JAG1, ANKS4B, GPAA1, KIAA0586, ENSG00000257921, CAMLG, LOC100421259, RPL21P43, ZNF154, MTIF2, WDR17, ENSG00000269388, RN7SL160P, PLK2, YLPM1, CD99P1, LINC01397, MIR4767, ENSG00000269307, ABCB8, TBCEL, TYMP, AC108058.1,
CALU, LOC645266, ERMN, LILRB1, FBXL2, AC104662.2, ABHD17A, SLF2, LINC01287, FKBP1B, PAN3, FMC1-LUC7L2, MRPL23, SLC27A2, NXF1, ST8SIA1, SPTLC2, LOC107986448, ENSG00000204055, SYNPO2, TSPAN15, PHF8, GFOD3P, ENSG00000245261, XKR9,
ABHD14A-ACY1, MIR3663, S100A2, LOC105370061, ENSG00000197943, SDSL, GBF1, RPL31P62, ZNF529, NKX3-1, ACOT12, POLR3E, FAM199X, PRRG4, LINC01829, BNIP2, ENSG00000263917, USP3-AS1, FLYWCH2, HMGB2, AC025165.4, PAPSS2, TMEM91, BHLHE40-AS1, TRCR1,
CCNYL1, SPATA41, APH1A, PRKCQ, KCNB1, MIR4493, AP001453.1, PGBD5, ZNF205, LINC00898, IPO4, FAM3A, CLEC4M, AC024267.6, ERC2, NSDHL, TMEM139, NLGN1, CAPN10-DT, SLC31A2, AP2M1, FAR2P3, INO80, COMMD1, WFS1,
FLG-AS1, ENSG00000255198, SNORA13, PCSK5, ACY3, DEMA1, ENSG00000279369, SEMA4B, HINT3, G6PD, MT-ND4, RNU2-4P, DCDC2, P2RY12, ENSG00000259164, PRPF40A, RBL2, PTPN1, BLOC1S6, ACAD10, AQR, PAFAH1B2, TFB1M, ENSG00000271040, NATD1,
RAB30, ENSG00000246095, MIR200A, CHTF8, MMD, NACA4P, FRRS1, RNF19B, RNASE11, TOP1, ZBED5-AS1, HAPSTR1, PHLDA2, PLSCR1, AL591222.1, RTCA, CASP2, ELAC1, CD82, DPY19L3, SPOPL, NAXD, ENSG00000276302, AGXT, ENSG00000228958,
RBM12B, MT-TC, AL355834.1, ARHGAP31-AS1, OAS2, RPL36AP21, LOC105372738, APOO, ENSG00000218586, ZNF740, RNA5SP481, DUSP5, AC008735.1, SCN4B, LINC02620, SLC23A1, ATP1A1, SCAMP5, AC073525.1, KLF13, CRIP3, PRUNE2, ZNF703, IMMP2L, MT-CYB,
DTD2, TMEM156, AHI1-DT, CKS1B, RANBP17, MIR6891, ENSG00000231188, GHRL, AMD1, NXPH3, ENSG00000279901, ENSG00000280270, MAN1B1-DT, FANCL, PIGL, AGTPBP1, H2AC14, TAOK3, ENSG00000263958, ACTR6, CAP2, UTP14A, QTMAN, DENND4C, SHH,
LOC102723834, CUL2, RBBP8, SLCO5A1-AS1, HDLBP, DNAJC19, GRIN2C, MTFR1L, RPS6KB2, DLGAP1-AS6, UBE2V2, CDCA4, TMEM198B, RPL15P11, LINC01152, TUBA1A, RPL11, R3HDM2-DT, ENSG00000214759, SGSH, YEATS2, CPSF2, ENSG00000196951, N4BP3, AMDHD2,
AL591845.1, SRXN1, KLF16, DCTN6, AC097372.1, AC027801.1, ABCA4, ST3GAL4, TMEM185B, RASSF2, AC009269.5, HIP1, BLK, DYNC1LI1, MRPS18B, FAM234A, ENSG00000234690, GTF3C5, SLC16A5, TMEM277P, CISD3, RTN4RL1, SPICP4, ATF5, MFSD6L,
CMTM4, LOC400622, GRHL1, AC008543.5, DDX18, NAA60, ENSG00000272896, DDX3X, RBM24, H2AC25, OGDHL, GIMAP1-GIMAP5, IL21R, ENSG00000268266, DMPK, TAF9, CPXM1, INPP1, ZFAND5, NONO, RBMX, TRABD-AS1, CPAMD8, CSRP2, SGTA,
SRSF5, MIR4638, SLC6A1, GCK, TSPYL2, SPOCK1, RTN2, PDE4B, NOMO3, POPDC3, NIP7, QRICH1, RASSF4, MSL3P1, MRPS31P5, ENSG00000273340, RASGRF1, SELENOF, ESAM, ENSG00000230061, ENSG00000267676, IKBKG, LOC105379301, ST6GALNAC6, AC114489.1,
C10orf88, NAMPT-AS1, PARVB, PRO1804, CACNA1G-AS1, ENSG00000231822, CCDC6, WDR35-DT, KRT13, LINC02643, TEX14, CLEC11A, ENSG00000224616, LINC00665, PLAC9, ACSL3, ENSG00000272410, ARL8B, SSU72, ARFIP2, ENO2, HCCS, AC009560.1, ENSG00000279781, SLC25A34,
PLSCR4, RBL1, CYP51A1-AS1, PEX10, ANKRD11, ENSG00000227195, ADGRL1-AS1, CD300LD, ENSG00000280161, NDUFS8, LHX3, SNRPN, MANCR, TMA7, PPM1A, FUT9, SP6, FLOT1, NAT8, CCL2, CD81, RPL7AP12, ERAL1, NQO1-AS1, SRRM3,
BCL2L1, RPL31, BTBD10, NOTCH2, GTF2H5, IGHV1-18, C1orf74, FPGT-TNNI3K, AC012485.1, CEBPE, AL592295.4, MEX3C, MTHFD2L, ATRN, P3H2-AS1, PPP1R3E, VPS45, TEX38, ZNF460, SUSD6, SSBP4, ENSG00000247317, SLC5A4-AS1, AC009292.2, HPDL,
AL358473.1, MIR641, KIF1A, UBOX5, CTSS, ZNF543, VRK2, GSDMB, OIP5-AS1, SEC13, NECTIN1, ENSG00000227953, BPNT1, PWWP2A, TAX1BP3, THADA, RPL3, PDCD6IPP2, DPF3, LOC100420966, NDUFC2, DRC4, LSP1, PELO, TAF5L,
KIF22, BCL2L2-PABPN1, LINC01586, APPBP2, TMED6, RPS17P6, CUTC, DHH-AS1, LEMD3, EXOC1L, TKFC, ABRAXAS2, STK32B, NLRX1, VPS51, PPP1R16B, LINC02731, MGC16275, AP001107.3, STOML2, HACD3, ENSG00000255533, ENSG00000229647, ADM2, PCDHB14,
ZNF547, GOLGB1, AC005342.2, LOC124906377, BRICD5, ENSG00000254692, ERO1B, AC051649.1, DHPS, IQCE, LAMA2, ENSG00000259273, GLRB, COPB2, ENSG00000259404, SYCE1L, ENSG00000273154, ULK4, RNF222, RPL18, SERPINB5, STXBP3, GLYR1, CCDC34, RAB14,
DST, H3P33, SDCBP, POLQ, ATG10, FER1L5, RAB3D, KCTD11, ZNF281, HEXIM2, BTN3A1, PGGT1B, SIN3B, ENSG00000250357, SRM, ENSG00000283528, MMP24OS, LINC01275, SAP30-DT, ENSG00000279524, ENSG00000236153, ZNF546, ENSG00000228293, GATA3, UNC45A,
ICE2, CLIC6, ZXDA, KLHL17, RUNDC1, CHI3L2, HMOX1, WWP2, GNPTG, TXK, VSTM2A, AL354707.1, ENSG00000280177, SKP2, DNMT1, ENSG00000273272, PIGU, LOC105378933, INTS12, IL36RN, AL080276.2, BOK, TNPO1, RAF1, THRAP3,
ENSG00000280311, AP001062.2, MMADHC, IER5L, PWP2, EIF1B, HAUS4, HEXIM2-AS2, CCDC174, GSX1, RAD17, INO80C, NAIF1, LOC105371240, LOC100422418, ENSG00000063587, ENSG00000264575, RPL18A, UQCC5, ENKUR, XRCC3, CHIC2, ZNF16, ATP6V1G2-DDX39B, C15orf40,
JPT2, ZNF341, ENSG00000283580, SNTG1, RPL35, AGPAT4, PTPN13, PPP6R1, CHMP6, ENSG00000214826, BTBD10P1, CCDC69, MT-CO1, DOCK1, AC025265.2, HNF1A, TNK2, CENPW, TRAV8-3, XRCC6, ENSG00000228043, NR3C1, MED10, MISP3, COG8,
LOC124904542, BTBD1, SYBU, ITLN2, DNALI1, IFI27L2, VMAC, KNOP1, MIR4520-2, KIF20B, MBOAT2, ENSG00000253702, THAP10, RN7SKP152, VDR, ENSG00000279689, ENSG00000251164, SRRM2, FLJ33534, ENSG00000258941, LOC124905349, AC005523.1, B4GALT7, RHBDF2, ABHD8,
MIR3912, TMEM115, MT-ND4L, MIR3195, TCAF1, RORA, TMEM144, MAP3K5, MIR124-2HG, AL138885.2, LINC01775, SASS6, PPP4C, MAML2, R3HDM4, ENSG00000241754, RNU6-2, AC005828.4, MYNN, LINC01962, KRR1, LINC01348, CDC42EP4, ENSG00000257800, ENSG00000259288,
IRAG2, ADAMTSL1, CDCA3, ABCA15P, RAB43, GGA3, COL6A4P1, ZFC3H1, USPL1, ENSG00000237453, LTN1, HSD52, ENSG00000216621, AC091212.1, ENSG00000280022, STARD6, TMEM230, LOC105377797, AC022034.4, ENSG00000237844, FGF12, ZNF630, AP1S3, CSNK1E, AL135786.2,
SLC39A8, FAM168A, ACTG1P25, LYRM9, AAGAB, PGM3, CFAP298, DENND5B-AS1, ENSG00000227486, ENSG00000239445, NUDT12, ZNF252P-AS1, PARS2, ZNF285, ADAMTS3, HSD17B10, CABLES2, SHROOM3, CPNE3, CDAN1, CASD1, ENSG00000255568, VASH2, PRKD2, ENSG00000282804,
CSF2RB, ENSG00000196295, ENSG00000280194, GSTM4, PSPC1, AC068831.6, ITGB7, EAPP, MRPL28, IST1, AL078612.1, FAN1, CSRNP2, TMEM154, CDHR2, TMEM121B, PCMT1, PKIB, ENSG00000203497, ENSG00000222024, RNU5F-1, SLC35B1, ENSG00000250752, ZC3H6, SPOP,
CSMD3, AC090559.2, CDYL, ELP3, NEAT1, AC244517.11, MACF1, TSPAN1, QTRT2, LOC105375341, PSMB5, LINC01988, ENSG00000279663, RFXANK, CFAP97, NANP, TMEM45A, ENSG00000232212, ARHGAP12, ELANE, OPRL1, PKD2, HSD17B14, ENSG00000230124, ITPRIP,
CACNB4, PSMD12, PLEKHM2, BAIAP2, DNHD1, LOC100505985, SPTBN4, SMC3, IL23A, MFSD12, LOC105369885, BIN2, ENSG00000265799, USP11, GPR155, LINC02218, PLS1, VDAC1P9, RPL3P6, IGFBP4, LIME1, RPL35P3, TRIT1, CEP19, GLTPD2,
ARHGAP23, SCAPER, PROSER3, ENSG00000271049, UBE2G2, ZFP82, SLC16A1, RHOT1, FRAS1, DIPK1A, PKMYT1, ENSG00000233547, CAMK1D, HIKESHI, POLA1, RIN2, ENSG00000267299, NPBWR2, TRIM14, ENSG00000258477, ENSG00000250309, HAUS7, CMTM6, KCNK1, KRABD1-AS1,
ENSG00000223653, AC127024.3, MED15P9, RDH10-AS1, QPCT, ENSG00000261420, ARSF, MIR365A, IL1R1-AS1, PGAP2, ZNF600, USP38, SLC25A19, SLC35H1, NCOR1, ENSG00000234060, TP53I11, AC116021.1, ENSG00000272679, METTL25, FEN1, SNORD45C, BTN2A2, LRPAP1, ZNF652-AS1,
ERI1, CEP85, RNF14, TNC, LINC02282, EIF3B, RRN3P1, DNAAF1, KBTBD7, RNF214, NUP42, UBAC2-AS1, AC127496.4, SPAG6, RPL7L1, TCTN2, PCDH17, ARMC10, AL138966.2, ARHGAP10, PSENEN, LRRC32, PRR5-ARHGAP8, PAQR3, LRRC24,
ENSG00000213016, JAK2, ZNF136, DAP3, ODC1, ENSG00000256969, SNU13, AP003306.2, ENSG00000273734, ARL8A, ENSG00000260782, AC083843.2, ZNF688, LIMCH1, SBF1, ADAM9, ZNF776, PITHD1, TRMT5, NIPA1, RCC1L, RBIS, PCDHB15, ZBTB11-AS1, SORBS2,
ZNF782, AL390816.2, AC084211.1, SF3B5, P2RX1, GNL1, RFWD3, ISG15, ENSG00000255921, CC2D1A, MST1L, SSR3, FAM120AOS, SEC11C, PYURF, FRMD4B, AC007950.2, PIF1, MCL1, ENSG00000230216, CCDC183, ZBBX, FRMD5, GPRASP1, ZNF883,
SLC19A4P, MTA1-DT, ENSG00000264860, ENSG00000255139, C12orf60, PHB2, LOC105374655, MIR4655, ENSG00000283138, AC008897.2, STAMBPL1, SLC27A4, ERAP2, MARCHF6-DT, CCDC162P, AP006621.1, ENSG00000243993, PROX1-AS1, LOC124904634, ENSG00000218902, ENSG00000225055, C6orf120, SNORA26, MIS12, LCP2,
ENSG00000249996, ENSG00000228288, EMSY-DT, COX17, TBCB, MEGF11, ENSG00000271119, REXO4, TMEM38A, PRKDC, SPHK1, ANKRD11-AS2, DGCR11, DIAPH1, EXOC5, ZNF562, ZBTB21, CDC123, SUPT16H, LOC730668, RN7SL88P, ENSG00000175841, ANO7, GLS, PODXL,
ZNF74, LOC101928782, ZNF710, TMUB1, AC135048.3, PRANCR, EAF1, AL354892.2, AC009511.2, SEMA4F, DDX24, SRF, ZBTB44, MAGEA12, HOXB9, PNO1, SLC50A1, ITGB3BP, HBS1L, B9D2, ENSG00000254119, AL513165.1, ING3, LOC124903567, ZUP1,
ENSG00000273189, VPS26C, UBE2W, ZNF304, MEA1, SFSWAP, ENSG00000244676, ATOSB, ENSG00000231840, AAR2, PYY, ZRANB2, TMC5, PYGO2, ENSG00000228737, AC243960.3, TGM1, NPL, M1AP, FGF18, CCDC51, RB1-DT, SLC37A3, CEP57, ENSG00000258253,
PI4KB, CCDC83, ZNF471, ENSG00000255054, ZNF544, FEV, RN7SL68P, SLC25A47, ENSG00000272762, ENSG00000259031, PPP2R3A, TIMELESS, INPP5B, F2RL1, RNF216P1, WASF3, SLBP, MIR4695, SNORA60, MARCHF3, LINC01162, SOCS4, DNAJC18, KCNK7, ZNF573,
ENSG00000261071, C3AR1, TBL1XR1, ZBTB20-AS1, ENSG00000283590, PYCR2, DAPK1, LYRM2, PFDN2, TOB1-AS1, ENSG00000227959, CNOT12, TULP3, TM7SF3, GPATCH11, MPHOSPH10, ZC3H7A, LINC01551, PBX3, TCF3, PGPEP1L, ZNF202, FAM229B, RASSF5, LRP8,
PSMD3, RPS6P21, ENSG00000260927, ABHD5, LINC03034, PPM1G, LOC124900275, AP000911.1, NKD1, ENSG00000248821, SLC61A1, ENSG00000280571, SAMD4B, TSKU-AS1, ZNF674, AC010761.2, ZNF681, AP2A2, EIF3J, ENSG00000215237, OGFOD1, CIMAP1B, PDCD2L, NUP133, ENSG00000283023,
MSN, GRWD1, ENSG00000228481, TFF3, ALKBH8, ADAM19, PEPD, DMAP1, CAMKV, SPC24, ACTR3C, FMNL3, MIR6085, GANAB, LINC02577, C15orf61, TOM1, DOHH, PPIL2, TMEM165, NPM1, NAV2-AS3, ZNF705A, AC133919.1, ENSG00000270753,
PRMT7, AC116366.1, IGLV3-19, RND3, TSEN54, EMC3, RBM42, PDS5B, ADARB1, HEMK2, SPAG7, KCTD7, HEATR1, LDLRAD4, PGAP6, RN7SL296P, PML, WIF1, PIKFYVE, ENSG00000279713, LAMTOR4, AP001267.4, ZNF582-DT, FITM1, NRSN2-AS1,
PNPLA8, ENSG00000259753, BTG2, PDCL, AC023906.3, WDR46, SFXN1, THBS3-AS1, SNAPC5, SMG1, ENSG00000262810, TTC7A, NEDD4L, RNU2-6P, CDC45, SKIC8, LENG9, CIRBP, FMNL2, SNHG29, CA10, LL22NC01-81G9.3, HTR7, SMIM10L1, ENSG00000227799,
KCNS1, CHML, LOC101927588, WBP1, SLC19A1, AC020922.4, RGS2, TRIM62, GNE, RNA5SP304, KCNQ4, CD22, SUSD1, LITATS1, MRPS9, ENSG00000269107, WDR43, AC011747.2, CBR1, CCER1, AKAP10, ENSG00000277653, ZNF789, MAGEA11, CCDC28A-AS1,
AC074286.1, GLIDR, SOX2, TERC, CD28, SPSB1, TAF1A, Z94721.1, PDK1, AC073046.1, AL356310.1, XAF1, ENSG00000235354, RIMOC1, NCBP2, NXPE3, SULT1C4, BTG3, HSF4, ENSG00000204709, MIR4522, YBX1, HMG20B, LNPEP, RAP2A,
FCRLB, CARM1, KLF14, SF3A1, IGSF9, WASH2P, RNF13, ODR4, GJC2, LOC105370777, PLXNC1, ENSG00000248503, IL6ST-DT, HAPLN1, HENMT1, MTO1, TGIF2, ADD1, MTCO3P12, PRH2, IRF2BPL, CST9, RNASEH2C, LINC00907, C1RL,
ZFP91, VWDE, GCHFR, MLLT10, AL049780.2, CORO2A, BLVRB, PPP1R3C, TMEM164, MGAT4A, OXNAD1, HSPB2, SNORD42B, BBIP1, DOK4, ENSG00000228616, RFNG, EPRS1, RASSF7, MIR5093, TSSC4, ENSG00000156273, AC010325.2, AC073957.2, ENSG00000279362,
ENSG00000280365, RTTN, DEDD, SYNPO2L-AS1, KIFAP3, IQGAP3, AC013480.1, EXOSC3, LTF, ZBTB43, LOC100130331, ZNF99, ALG1L1P, CACNG8, YTHDF3, KRT41P, CAND1, CDKN2B-AS1, BCAN-AS2, PRKRA, GNPDA2, ENSG00000250343, UBR4, TRANK1, PLEKHM1P1,
AC126696.1, ENSG00000251003, CSRP1-AS1, GRIA2, ADPRHL1, KAT7, IL10RB, AP001267.1, ABHD17B, GLT8D2, BRI3BP, WDR37, LOC124906194, LINC00229, LOC124903031, SH2D2A, ENSG00000233858, ALAD, IRS2, ENSG00000232098, SLC22A17, AC099343.2, AC067817.1, RPS13, ENSG00000259699,
ENSG00000253428, CDC14B, LRP4-AS1, LHX8, SCN1A, DCLRE1C, RN7SKP91, U8, AC064836.3, PRDM6-AS1, AC012506.2, ENSG00000248993, NSD3, FGD5, AC063976.1, HNRNPA1, FCF1, LINC01703, LOXL1-AS1, IER3IP1, OXCT1, SETP11, ARHGAP18, C3orf80, NUDT19P5,
ENSG00000280139, HECA, MIR618, CCDC138, RAG2, ENSG00000259215, LINC02391, LOC100128770, LOC389602, ANKRD45, SIX5, MUC20, COPA, CHMP7, MRPL42, EML2, P2RX7, CNGB1, PGAP4, MT1F, GLIS2-AS1, STON2, CYFIP2, ENSG00000279329, POLB,
TSPAN13, HAGLR, ENSG00000224334, S100A1, ADI1, CRB3, FCGR2A, NGLY1, MPG, PLPP6, TUSC2, NCAPH, ZNF772, MYO15A, TMEM30A-DT, ZNF746, DRG1, CLPP, LOC105373888, AC008494.3, EIF4B, MAT2A, MAN2B1, MAVS, CISD2,
NFKBIE, CETN3, ENSG00000200084, LAMA5, KRT18, AC022509.3, ALKBH3-AS1, CHAT, ATXN7L1, SPX, TRNAU1AP, C1orf198, GPR135, SRPK2, DCTN5, AL513320.1, LINC02691, VIRMA, GUCY1A1, ACSS2, RN7SL45P, ENSG00000260285, RNF44, SNX12, IHH,
IFT122, DHX33, ADCK5, CTPS1, TESK1, CEP15, COG1, ENSG00000253563, TTBK2, GOT1, ENSG00000271857, ESPL1, ILF3, ENSG00000232412, ALOX5AP, TRPM2, MAT1A, SNORA57, UCKL1, MIR5087, LTC4S, ENSG00000280132, EXOSC9, ZNF512, TRIM36,
GALNT7-DT, ZDHHC2, B3GALNT1, ATP2C2, LINC02831, GID8, SCN1B, CCDC38, LINC01134, WDFY1, PKIA, DDX11, ETV1, KCTD8, HIPK1-AS1, TSLP, PRPF19, ZNF730, MIIP, AL353622.2, ENSG00000236352, ENSG00000228393, SLC39A4, ENSG00000255104, HCP5,
ENSG00000279693, LRRN3, INHA, OSBPL1A, PKIG, SULT1C2, ALG8, COG6, OSR2, ELOA, AC093904.1, TRADD, LOC124902629, YES1, DNAJC28, ZC4H2, PPP1R1B, KHK, WNT10A, TREML2, MHENCR, PAIP2B, PPHLN1, ENSG00000283155, NPEPPS,
MIR4786, LONP2, DPEP1, ENSG00000267110, ENSG00000250400, TONSL, TMEM222, LINC01163, BACE2, SACK1D, TRA2A, BEST2, RBMX2, CMPK1, ENSG00000281937, MRPS2, FAR2, LHX2, TRIM46, EMID1, SERINC2, MATCAP1, ENSG00000278952, TEDC2, RNU11,
STX2, SETD9, AC100778.2, MIR4690, TRIM35, ANAPC7, AP003392.4, MIR4536-1, PARP4P3, ENSG00000261423, ATG9B, MNMIP1, COL7A1, MED31, EDA, ENSG00000230641, LIN52, STAP2, SH3D19, AMZ2, MIR6853, ARHGAP44, MSTO1, ENSG00000276206, LYPLAL1-DT,
VBP1, ENSG00000157306, ANKRD31, ENSG00000279474, MRPL34, DDIAS, AKAP5, STAG1, EPM2A, NUB1, CCNI, LINC02777, PPP3R1, SPECC1L-ADORA2A, USB1, AC090983.1, PIK3CG, ENSG00000230138, HSPA1L, AGT, STOM, NBEAP4, BSCL2, ENSG00000260338, SRSF8,
LPP, MYL2, LINC02259, ZNF335, CACNG6, MSI2, ENSG00000259580, TMC1, EML5, SLC17A1, ZBTB11, LINC00847, LMF2, HNRNPDL, AGAP1-IT1, DSC2, HLCS-AS1, BMAL1, CDKL3, SYMPK, HGD, EPOR, ENSG00000257767, TJP1, PRR13,
AP2A1, AL139230.1, ENSG00000254678, MISFA, ENSG00000248745, SUCLG2, ENSG00000271849, SRSF6, LINC00921, RFX2, EEF1D, NCK1, PCDHA13, SMURF2, ENSG00000270149, ZNF383, ZC3H12C, ALKBH1, MAPKAPK2, B3GNT4, PDPR2P, AC104695.4, ENSG00000263146, ENSG00000179277, RIPK1,
CKAP2, YTHDF2, COTL1, TMPRSS6, RPL23AP5, TRUB2, CACNA1C-IT2, NDUFV1-DT, C11orf68, ACSL5, RHEB, TRIM41, AL117379.1, DDHD1, SNX30-DT, BCAS1, COL6A1, CTSO, ZMIZ1, FBF1, FIGNL2-DT, ENSG00000218027, AC132803.1, ENSG00000237417, ARFGAP2,
ENSG00000251161, ENSG00000248767, ALPK2, RWDD2B, TAPBPL, BCL2A1, CUX2, STN1, LOC100130357, BCAR3, ZNF569, C2orf42, AC092634.4, ZNF524, ENSG00000278778, REG4, BNIP3L, IP6K1, AC005759.1, ZNF683, TILRLS, PDE1C, AL358472.3, ERVK3-1, SERTAD1,
WWOX, TUBGCP5, RAP1GDS1, MPI, MRPL39, PTGDS, ENSG00000280916, PXT1, IGKC, TBX20, ID2, ZNF132, ENSG00000226355, ENSG00000243810, MIR3913-1, MBNL3, ANKUB1, C2, ZNF783, RELA, ENSG00000235084, RFPL2, ADAMTSL2, CBX7, DAGLB,
GALE, MLEC, LOC102723305, TUSC1, LOC102723971, SLC3A2, STARD10, FAM149B1, EDA2R, GPR137B, AC053503.5, GPALPP1, AL662844.4, PLEK, PDXDC2P-NPIPB14P, TSNAX-DT, NR1I2, MAN2A2, RUNX2, LYN, RBM27-POU4F3, MINCR, AC007405.3, ATXN7, PDXK,
H3C7, ZNF280D, ABCA9, XYLB, ENSG00000250061, MAPK14, DUSP11, PSME1, CYP27C1, ARHGEF17-AS1, LOC100419928, NR0B2, XRCC2, GMFB, SCG3, ENSG00000215105, NOX5, LOC124901582, GTSE1, ANKRD33BP1, SLC71A3P, MIF4GD, ENSG00000263370, MIR9-3HG, YBX1P7,
ARL10, ANKRD10, USP33, LINC00654, PALS1, IGHV3-30-2, TMEM123-DT, POGLUT2, AL137078.2, IKBKB-DT, UBA6, RDH16, AC091133.1, ENSG00000276570, CDIN1, AKR1C3, LASP1, ENSG00000267760, AC026785.3, ERGIC2, ACP1, ZNF594-DT, MPHOSPH10P1, CNOT9, CAMTA2,
ENSG00000272617, NECTIN2, LAMB2, MPZ, SRP9, C1GALT1C1, ENSG00000258476, LOC100422188, ISM2, AC078880.4, XYLT1, GFPT1, AC111170.1, ITPR1-DT, LYPD6, AC005753.1, FOXP4-AS1, SACM1L, SLC52A3, ADPRM, PRKAG2, DENND6A-DT, PCK1, SIGIRR, IKZF3,
IMPA2, UTP3, C19orf81, DNASE2, KRTAP5-AS1, MAST2, ENSG00000235316, SYCN, IGHV7-81, SF3B6, ALOX12B, TMEM117, NEXN, DDN, ENSG00000223799, AC025442.1, STEAP3, NOP56, SLIT3, CDC23, ENSG00000225216, MAPKAPK5, NXNL2, GOLM2, ZSCAN10,
TTLL6, DYNC1H1, ST7-OT4, PALD1, NEK4, TMEM80, AC025283.2, ENSG00000270549, LINC01779, GPC4, SSRP1, LOC124906195, HIF1A-AS3, F7, WTAP, TOX3, CNTNAP2, PTPN9, TLCD4, RRP1, MIR4999, AL513211.1, AKAP11, PGM1, AHRR,
MRPS25, ENSG00000277311, NIPSNAP1, DHX37, NLRP3, ZNF22-AS1, LAMP1, TMEM191C, ENSG00000271397, AKR7A2, FZD5, DMTF1-AS1, AC051619.4, HEXIM1, PEF1, EXTL1, Z82244.2, RUNDC3B, DSP-AS1, CHN1, CBS, SEC31A, USP24, ING2, CNN2,
LINC02963, CPLANE1, NMT2, TMC7, AFF4, BCL11A, LINC01572, AFG1L, TJP3, ENSG00000158169, ASXL3, SCARNA13, GLIPR1, SLC34A3, PSMB8, PYGB, IFT38, KIF1B, ZNF781, ENAH, PAK1IP1, ENSG00000255234, TMBIM4, ENSG00000248461, PARD6G-AS1,
ENSG00000216906, AC008406.3, TMEM116, SMARCD2, ZNF232, C14orf119, AL020996.1, RAB11FIP3, ENSG00000258653, TMEM200A, DDX55, APBB2, GTF2IP12, HNRNPH2, PCDHGA2, PLEKHM1, MRPL44, KATNAL2, DZIP1L, FLJ38576, AL359182.1, TMEM132A, RUFY1, OR5S1P, ENSG00000269540,
VPS33B, FOXA3, MTND2P40, ANKRD34A, KCNK5, WNT3, LINC02851, ZNF324B, AC068672.1, ENSG00000280083, ANKS1B, B3GALT5, A2M-AS1, GOT2, GPR162, COPS7B, BCL10, TMPRSS9, TMEM43, SYT16, PCGF6, CAPRIN1, AL162231.2, MIR219A2HG, C1orf56,
RSAD2, LINC02418, KPTN, TSHZ1, ENSG00000263126, AMER1, DTD1, LINC02516, ABCF1, RNU6-1267P, TP53BP1, AC003102.1, ZNF576, ADGRG1, REST, RWDD1, NTAQ1, CPM, TENT4A, SCGB2A1, RNVU1-6, RPS3P5, BMP8A, ZFP36L1, TREX1,
ENSG00000213310, ENSG00000267209, CHM, PLIN4, GALNTL6, FBXL17, SOX1, DHX9, ROGDI, ENSG00000224758, CTSK, ZSWIM4, PDP1, MYSM1, ENSG00000111850, JOSD2, IFITM2, RNU6-1106P, AC016257.1, ENSG00000245322, HEPH, ENSG00000272869, TMEM205, ZNF18, TBC1D5,
ENSG00000243300, RNASEH2B, ENSG00000259577, ENSG00000268889, GPC1-AS1, ABCA10, DYNLL1, RPL21P107, PCBD1, URB1, PRRT1B, DHX8, ENSG00000261431, CCDC92, MDFI, YOD1, NDUFA6, PFKFB2, P4HA2, LHX1, TNFRSF18, MGAT4B, AL158151.3, HISLA, CATIP,
PEMT, STX5, DLAT, SERPINE2, ALDH2, SFXN3, ZNF12, PNPO, NBAS, RPS21, ENSG00000269590, ENSG00000263369, STC2, PIK3CA, BAK1, RAB1A, ADAM10, NABP1, C22orf23, GALNT3, YWHAH, BLOC1S3, UBE2V1, TGIF2LX, CIAO2B,
TMEM259, AC010487.3, LINC01278, LINC01990, AGO3, AC073657.1, KCNMA1, ENSG00000248651, DHRS9, ENSG00000225727, SDHAP3, SCAND3, ACOT8, ZNF627, AC022613.2, HSPD1, NAGK, AL645608.1, ATPAF1, PRR29-AS1, AGTRAP, BTBD3, KLC1, ACTR5, NSRP1,
AC010894.3, GPX4, PTPRG-AS1, RNF138, DCP1B, FRS3, IGDCC3, TOPORS, TMEM135, NUP62, FGFR3P6, HNF4G, DEK, TOMM20, PCNT, KIF17, CNR2, SPTY2D1, LUARIS, RPP38, AC012511.1, ZNF586, RPL7AP4, ESRP2, PPIL4,
CUTALP, NDUFB2, ETS1, MARCHF10, GLI3, IGLV3-32, ARMH3, SCML4, CD274, PPIF, NINL, RPS19, POLN, ZNF732, GJC3, RHOF, EFNA3, RNU5A-8P, PPP2R5C, MUC12, RPL5, UBFD1, CD72, DMGDH, NDUFC1,
PAXBP1-AS1, SORD2P, WDR41, TWF1, VSTM2L, RALA, AMPD2, TESMIN, COPS7A, MEX3B, ZNF850-DT, ENSG00000220871, LOC107986277, RETREG2, LINC03235, PRSS30P, ENSG00000224367, MZT2B, HPX, FAF1, PRDM10-DT, EED, SLC39A6, CADM3, ZFAND3,
BZW2, KDF1, LEAP2, TMED2, DUSP19, THOC1, DMP1-AS1, AC112220.2, RPL24, AC015631.1, SH3BGRL3, PPP1R9B, SNX21, ZIC4, snoZ196

Factor: GABPA (GA binding protein transcription factor subunit alpha)
